Organism: Homo sapiens
Source: Harmonizome dataset GeneRIF Biological Term Annotations
Set type: biological term
Association: gene-biological term associations from literature-supported statements describing functions of genes
Measurement: association by literature curation

Genes (7):
GLI2 IRF5 PIK3CG BTRC TNFSF11 STAT4 TNFSF10

Gene list: pathwayassociated
